# positive regulation of T cell apoptotic process

Organism: Mus musculus
Source: Gene Ontology annotations
Aspect: biological process
Evidence codes: IDA direct assay; IEA electronic annotation; IMP mutant phenotype; ISO sequence orthology; ISS sequence or structural similarity

Any process that activates or increases the frequency, rate or extent of T cell death by apoptotic process.

Genes annotated directly (6):
- Ccl5 (C-C motif chemokine ligand 5): involved in, ISS; IEA; ISO
- Ido1 (indoleamine 2,3-dioxygenase 1): involved in, IEA; ISO
- Pdcd7 (programmed cell death 7): acts upstream of or within, IDA PMID:10037816
- Perp (PERP, TP53 apoptosis effector): involved in, IMP PMID:29740445
- Prelid1 (PRELI domain containing 1): involved in, ISS; IEA; ISO
- Siglec1 (sialic acid binding Ig-like lectin 1, sialoadhesin): acts upstream of or within, IMP PMID:23408841

Further genes annotated to more specific terms (9):
Adam8, Bbc3, Cd274, Cd47, Nfkbid, Tgfb2, Trp53, Wnt5a, Zc3h8

Identifier: GO:0070234
Synonyms: positive regulation of programmed cell death of T cells by apoptosis; positive regulation of T lymphocyte apoptosis; positive regulation of T-cell apoptosis; positive regulation of T-lymphocyte apoptosis; up regulation of T cell apoptosis; up-regulation of T cell apoptosis
Parent terms: is a positive regulation of lymphocyte apoptotic process; is a regulation of T cell apoptotic process
Regulates: positively regulates T cell apoptotic process
Child terms with annotated genes: positive regulation of activation-induced cell death of T cells (2); positive regulation of thymocyte apoptotic process (6); positive regulation of activated CD8-positive, alpha-beta T cell apoptotic process (1)
